Organism: Bos taurus
Source: Gene Ontology annotations
Aspect: biological process
Evidence codes: ISS sequence or structural similarity

Genes annotated directly (1):
- CSF2 (colony stimulating factor 2): involved in, ISS

GO term: interferon-tau production
The appearance of interferon-tau due to biosynthesis or secretion following a cellular stimulus, resulting in an increase in its intracellular or extracellular levels.
Identifier: GO:0072651
Synonyms: IFN-tau production; IFN-tau secretion; IFNT production
Parent terms: is a type I interferon production
